PCDHA8 (Homo sapiens): relations recorded in curated interaction databases

PCDHA8 interacts with ABCB9 (BioGRID) [PMID 33961781]; AGR2 (BioGRID) [PMID 30575818]; BMPR1A (BioGRID) [PMID 33961781]; C2CD2L (BioGRID) [PMID 33961781]; CDK17 (BioGRID) [PMID 33961781]; CRK (IntAct) [PMID 17474147]; CTNNA2 (BioGRID) [PMID 33961781]; DAG1 (BioGRID) [PMID 33961781]; DDR1 (BioGRID) [PMID 33961781]; DNAJC1 (BioGRID) [PMID 33961781]; EPHA1 (BioGRID) [PMID 33961781]; EPHB4 (BioGRID) [PMID 33961781]; FAM210B (BioGRID) [PMID 33961781]; FGFR1 (BioGRID) [PMID 33961781]; FRMD5 (BioGRID) [PMID 33961781]; FUT8 (BioGRID) [PMID 33961781]; GPR50 (BioGRID) [PMID 33961781]; HSPA5 (BioGRID) [PMID 33961781]; JAK1 (BioGRID) [PMID 33961781]; KLRG2 (BioGRID) [PMID 33961781]; LONP2 (BioGRID) [PMID 33961781]; LRP10 (BioGRID) [PMID 33961781]; MAP3K7 (BioGRID) [PMID 33961781]; OSMR (BioGRID) [PMID 33961781]; PCDHA1 (BioGRID) [PMID 33961781].
PCDHA8 interacts with PCDHA10 (IntAct/BioGRID) [PMID 28514442, 33961781]; PCDHA12 (BioGRID) [PMID 33961781]; PCDHA13 (BioGRID) [PMID 33961781]; PCDHA2 (BioGRID) [PMID 33961781]; PCDHA3 (BioGRID) [PMID 33961781]; PCDHA4 (BioGRID) [PMID 33961781]; PCDHA6 (BioGRID) [PMID 33961781]; PCDHA7 (BioGRID) [PMID 33961781]; PCDHAC2 (BioGRID) [PMID 33961781]; PCDHGA10 (BioGRID) [PMID 33961781]; PLPP2 (BioGRID) [PMID 33961781]; POMT1 (BioGRID) [PMID 33961781]; RAP1A (BioGRID) [PMID 33961781]; RDH13 (BioGRID) [PMID 33961781]; RDH14 (BioGRID) [PMID 33961781]; RNF149 (BioGRID) [PMID 33961781]; ROR2 (BioGRID) [PMID 33961781]; RPL23 (BioGRID) [PMID 33961781]; SGCB (BioGRID) [PMID 33961781]; SLC27A6 (BioGRID) [PMID 33961781]; SPECC1 (BioGRID) [PMID 33961781]; TMBIM6 (BioGRID) [PMID 33961781]; TMEM131L (BioGRID) [PMID 33961781]; TMEM132A (BioGRID) [PMID 33961781]; TMEM199 (BioGRID) [PMID 33961781].
PCDHA8 interacts with TMEM223 (BioGRID) [PMID 33961781]; TMEM39A (BioGRID) [PMID 33961781]; TMEM59 (BioGRID) [PMID 33961781]; UBE4B (BioGRID) [PMID 33961781].